Organism: Caenorhabditis elegans
Source: WormBase phenotype annotations

Genes whose perturbation gives this phenotype (6):
- ant-1.1 (ADP/ATP translocase): (RNAi) WBPaper00033159
- apx-1: (allele) WBPaper00001930; (allele) WB:WBVar00094644
- crn-1 (Flap endonuclease 1): (RNAi) WBPaper00005978
- eif-3.K (Eukaryotic translation initiation factor 3 subunit K): (RNAi) WBPaper00041105
- glp-1 (glp-1/Notch intracellular domain): (allele) WBPaper00001930
- mpst-7 (Rhodanese domain-containing protein): (RNAi) WBPaper00041105

Phenotype: anterior pharynx extra cells
Embryos generate an excess number of anterior derived pharyngeal cells. In C. elegans, embryos generate an excess number of AB blastomere-derived pharyngeal cells. This hyperinduction of anterior pharyngeal tissue is associated with defects in fate specification of the ABp blastomere.
Identifier: WBPhenotype:0000151
Parent terms: is a anterior pharynx variant; is a cell number increased
